SRRM1
Homo sapiens, miEAA, NPInter mature

microRNAs (95):
- hsa-miR-100-3p
- hsa-miR-105-3p
- hsa-miR-1226-3p
- hsa-miR-1253
- hsa-miR-125b-2-3p
- hsa-miR-128-3p
- hsa-miR-1285-3p
- hsa-miR-1303
- hsa-miR-132-3p
- hsa-miR-1323
- hsa-miR-135a-5p
- hsa-miR-135b-3p
- hsa-miR-149-3p
- hsa-miR-186-3p
- hsa-miR-199a-3p
- hsa-miR-199b-3p
- hsa-miR-2053
- hsa-miR-2115-3p
- hsa-miR-212-3p
- hsa-miR-219a-5p
- hsa-miR-221-3p
- hsa-miR-224-3p
- hsa-miR-26a-1-3p
- hsa-miR-26a-2-3p
- hsa-miR-28-3p
- hsa-miR-297
- hsa-miR-300
- hsa-miR-3065-3p
- hsa-miR-30b-3p
- hsa-miR-30c-1-3p
- hsa-miR-30c-2-3p
- hsa-miR-3121-3p
- hsa-miR-3128
- hsa-miR-3133
- hsa-miR-3139
- hsa-miR-3146
- hsa-miR-3149
- hsa-miR-3153
- hsa-miR-3182
- hsa-miR-3185
- hsa-miR-32-3p
- hsa-miR-324-3p
- hsa-miR-326
- hsa-miR-330-3p
- hsa-miR-33b-3p
- hsa-miR-373-3p
- hsa-miR-379-3p
- hsa-miR-381-3p
- hsa-miR-410-3p
- hsa-miR-411-3p
- hsa-miR-424-3p
- hsa-miR-4255
- hsa-miR-4276
- hsa-miR-4282
- hsa-miR-4300
- hsa-miR-4314
- hsa-miR-4317
- hsa-miR-452-3p
- hsa-miR-466
- hsa-miR-495-3p
- hsa-miR-497-3p
- hsa-miR-499a-3p
- hsa-miR-501-3p
- hsa-miR-513a-3p
- hsa-miR-513b-5p
- hsa-miR-522-3p
- hsa-miR-539-5p
- hsa-miR-548c-3p
- hsa-miR-548d-3p
- hsa-miR-548o-3p
- hsa-miR-548p
- hsa-miR-548x-3p
- hsa-miR-551b-3p
- hsa-miR-567
- hsa-miR-570-3p
- hsa-miR-589-3p
- hsa-miR-591
- hsa-miR-600
- hsa-miR-607
- hsa-miR-610
- hsa-miR-612
- hsa-miR-616-3p
- hsa-miR-624-3p
- hsa-miR-630
- hsa-miR-641
- hsa-miR-665
- hsa-miR-675-3p
- hsa-miR-7-1-3p
- hsa-miR-7-2-3p
- hsa-miR-708-3p
- hsa-miR-760
- hsa-miR-875-3p
- hsa-miR-888-3p
- hsa-miR-9-3p
- hsa-miR-920
